Set: Proteasome activator complex
Species: Homo sapiens
Database: Enrichr library Jensen COMPARTMENTS
Set type: proteins located in a subcellular compartment
Resource: http://compartments.jensenlab.org/

Genes (115):
ADRA1A, ADRA1B, ADRM1, AOC2, ARHGDIB, ARPC5, ASPRV1, ATP5MC1, B2M, BLMH, BLVRB, BMP8B, CALU, CANX, CCAR2, CD209, CD83, CD8A, CDKN1A, CHEK2, CMPK2, CPB1, CTRL, CTSZ, DKFZP686D09174,
DNAJB1, DST, ECPAS, EIF3L, EMC9, EPB41L2, ERAP1, ERAP2, H19, HADHA, HADHB, HLA-A, HPSE2, HSA-MIR-7-5P, HSP90AA1, HSPA8, HTR1B, HTR1D, HTR2A, HTR2B, HTR2C, HTR3A, HTR4, HTR5A, HTR7,
HTT, IFNG, IRF1, IRF9, LXN, LY6E, MDM2, MRAP, MTX2, NAA10, NCOA3, NDUFS8, NME1, NME2, NNMT, NUB1, OMA1, PLS3, PNP, POMP, PRDX4, PRKACA, PSMA2, PSMA5, PSMB1,
PSMB10, PSMB2, PSMB3, PSMB4, PSMB5, PSMB8, PSMB9, PSMC3, PSMC5, PSMD1, PSMD14, PSMD4, PSMD5, PSME1, PSME2, PSME3, PSME4, PSMF1, PTTG1, RAB18, RAB34, RBMS2, RNF31, S100A6, SESN1,
SLC5A7, SP140, STRAP, TACR1, TACR2, TAPBP, TNFAIP1, TP53, TPP2, TRIM32, TTF1, TUBB4A, UCHL5, USP14, VTI1A
